Organism: Homo sapiens
Source: ChEA3 tissue library, muscle
Content: genes co-expressed with the factor in samples of this tissue

Co-expressed genes (300):
ZNF496, NELFA, ZNF516, MAML3, ST3GAL2, HIC2, KDM3B, KIF26A, FOXK1, ACVR2B, ARID3B, SERPINB9, DNMT3A, UBE2O, CHD7, MAML1, JARID2, RCOR2, GOLGA2P7, DENND1A, CLK3, TET1, KDM4B, EHMT1, TRIM71,
ELFN1, GREB1, DSC2, CBFA2T2, FOXP4, PLPPR5, EFNA3, GARRE1, FIGNL2, SALL4, BRD1, ZSCAN2, BARX1, GPRC5C, ZNF687, ARID1A, ZSCAN25, HDAC5, GDAP1L1, BAZ2A, SLC2A1, ZNF74, KRT19, DSG2, HTR1E,
LINC02210, CBX2, PRTG, MAP4K2, UNC5C, MAP3K1, PHF12, EP300, ZBBX, DPF2, PHF21B, GTF3C1, ZNF318, DAB2IP, BCL9, ARID3A, FOXA3, HCFC1, AFDN, GSE1, PFKFB4, ZBTB34, CYP26A1, KIF5C, KMT2D,
PLEKHG3, GPI, PATZ1, WDR86, EFNA2, BAHCC1, RREB1, CRB2, SFSWAP, CREBBP, RADIL, RP11-561C5.4, AXIN2, PLCXD1, EPO, ZNF532, SIMC1, TYRO3, NDNF, ZNF609, CECR2, ADCY8, KIAA1958, LYN, RAB11FIP4,
IGF2BP1, FAM193A, ESPN, ZNF346, TMEM88, GALNT8, INTS1, SINHCAF, ADARB2, TUBB2B, CCDC85C, CABIN1, GAD1, ISL1, NINL, KCNQ2, FLRT1, ZC3H4, SIN3A, ARHGEF11, PLEKHH1, PI4KAP2, UNC5A, SP6, EPB41,
NSUN7, ISM2, KHNYN, STRBP, IGF1R, SRSF12, FOXI3, WDR59, ZBTB39, CRKL, KDR, CYP2D6, LIG3, SETDB1, SYT2, ZNF792, C2orf72, MED12, SEMA4B, SLC2A3, LEF1, TRRAP, CPAMD8, MADD, TEKT2,
KRT17P8, LIN28B, LEMD1, BACH2, BCOR, PCYT1B, NYAP1, RTBDN, PPP1R26, ZNF740, DUSP16, PHACTR4, SHANK3, MDFI, CCKBR, MAP3K9, FGFR2, CELF1, QPRT, TMEFF1, SLC22A20P, BHLHE23, LINGO1, DIP2A, RALGDS,
KDM3A, MPPED2, NFRKB, MEX3A, ALOX15, ASXL3, BAIAP3, PTCH1, SALL2, CNTNAP2, STOX2, AXIN1, TNRC6C, EVX2, OBSCN, INAVA, ACVR1B, MCHR1, GATAD2B, KAT6A, RPS6KA1, SETD5, ZMYM3, NARF, SYTL1,
CDC42BPG, BCL7A, CERS4, PLEKHG4B, HERC2, TESMIN, CHRNA3, VANGL2, ZNF114, RP13-726E6.2, FZD3, SULT1C4, SSC4D, E2F5, MAST1, CLEC16A, RAI1, LTB, EPN2, ZNF445, MGAT3, PALD1, RAB20, TGIF2, KDM5C,
GTPBP3, PRR12, EP400, ASPSCR1, TOP3A, MACROH2A2, SLC13A4, POU2F1, ARID1B, FAM117B, SPECC1, CTTNBP2, PHRF1, WNK2, GATA5, L3MBTL1, DDX41, PTPRD, C6orf141, WDR90, CNNM1, BAG6, BAMBI, TFAP4, IGDCC3,
ETV3, SOX13, LSR, SLC29A4, TTC28, SELENOV, DIPK1B, LIN28A, PLAGL2, AMBRA1, KNDC1, ZNF71, GTPBP1, FSTL4, HUNK, MRTFB, AMER1, ZNF395, FBN3, CNTFR, GGA2, SPEN, SEMA6A, FGD5, TLX1,
BCAS3, MS4A4E, SHC2, KCNN1, DHX30, ROBO2, DBF4B, SETBP1, CELSR3, ZNF70, CORO2A, C19orf67, EFNA1, GRID2IP, TSHZ1, CDC20B, KCNN2, NOTCH1, HOXD12, PROM2, JUP, GGT6, POLE, ARHGAP45, RP11-1023L17.2

Transcription factor: KDM2B (lysine demethylase 2B)
